microRNA set: Megakaryocyte Differentiation
Species: Homo sapiens
Database: miEAA, TAM Function precursor

microRNAs (5):
hsa-mir-10a, hsa-mir-10b, hsa-mir-125b-1, hsa-mir-125b-2, hsa-mir-146b
